# dTDP biosynthetic process

Organism: Sus scrofa
Source: Gene Ontology annotations
Aspect: biological process
Evidence codes: IBA biological aspect of ancestor; IEA electronic annotation

The chemical reactions and pathways resulting in the formation of dTDP, deoxyribosylthymine diphosphate (2'-deoxyribosylthymine5'-diphosphate).

Genes annotated directly (2):
- DTYMK (deoxythymidylate kinase): involved in, IEA; IBA
- CMPK2 (cytidine/uridine monophosphate kinase 2): involved in, IBA

Identifier: GO:0006233
Synonyms: dTDP anabolism; dTDP biosynthesis; dTDP formation; dTDP synthesis
Parent terms: is a pyrimidine deoxyribonucleoside diphosphate biosynthetic process; is a pyrimidine deoxyribonucleotide biosynthetic process; is a dTDP metabolic process
